Organism: Homo sapiens
Source: Rat Genome Database disease ontology annotations
Evidence codes: EXP inferred from experiment; IAGP association of genotype and phenotype

Genes annotated directly (27):
- ACTA1 (actin alpha 1, skeletal muscle): IAGP from ClinVar PMID:19562689
- ADSS1 (adenylosuccinate synthase 1): IAGP from ClinVar PMID:25741868
- ALDH5A1 (aldehyde dehydrogenase 5 family member A1): IAGP from ClinVar PMID:25741868
- ASAH1 (N-acylsphingosine amidohydrolase 1): IAGP from ClinVar PMID:25741868
- ASPM (assembly factor for spindle microtubules): IAGP from ClinVar PMID:25741868
- BLTP1 (bridge-like lipid transfer protein family member 1): IAGP from ClinVar PMID:25741868
- CHRND (cholinergic receptor nicotinic delta subunit): IAGP from ClinVar PMID:25741868
- CNTNAP1 (contactin associated protein 1): IAGP from ClinVar PMID:25741868
- DOK7 (docking protein 7): IAGP from ClinVar PMID:16794080; IAGP from ClinVar PMID:16917026; IAGP from ClinVar PMID:17439981; 9 more
- DYNC1H1 (dynein cytoplasmic 1 heavy chain 1): IAGP from ClinVar PMID:25741868
- EARS2 (glutamyl-tRNA synthetase 2, mitochondrial): IAGP from ClinVar PMID:25741868
- ECEL1 (endothelin converting enzyme like 1): IAGP from ClinVar PMID:25741868
- FBLN1 (fibulin 1): IAGP from ClinVar PMID:25741868
- GFRA4 (GDNF family receptor alpha 4): IAGP from ClinVar PMID:25741868
- GLDN (gliomedin): IAGP from ClinVar; IAGP from ClinVar PMID:25741868
- MUSK (muscle associated receptor tyrosine kinase): EXP from CTD; IAGP from ClinVar; IAGP from OMIM; 9 more
- NALCN (sodium leak channel, non-selective): IAGP from ClinVar PMID:25741868
- PIEZO2 (piezo type mechanosensitive ion channel component 2): IAGP from ClinVar PMID:20813920
- RAPSN (receptor associated protein of the synapse): IAGP from ClinVar; IAGP from ClinVar PMID:11791205; IAGP from ClinVar PMID:12651869; 6 more
- ROR2 (ROR family WNT receptor 2): IAGP from ClinVar PMID:25741868
- RYR1 (ryanodine receptor 1): IAGP from ClinVar PMID:22473935; IAGP from ClinVar PMID:25741868
- SCN8A (sodium voltage-gated channel alpha subunit 8): IAGP from ClinVar PMID:25741868
- SPAG16 (sperm associated antigen 16): IAGP from ClinVar PMID:25741868
- TMPO (thymopoietin): IAGP from ClinVar PMID:25741868
- UNC50 (unc-50 inner nuclear membrane RNA binding protein): IAGP from ClinVar PMID:25741868
- VPS13D (vacuolar protein sorting 13 homolog D): IAGP from ClinVar PMID:25741868
- ZNF875 (zinc finger protein 875): IAGP from ClinVar PMID:25741868

Disease: fetal akinesia deformation sequence syndrome 1
A fetal akinesia deformation sequence that has material basis in homozygous or compound heterozygous mutation in the MUSK gene on chromosome 9q31.3.
Identifier: DOID:0111377
Synonyms: arthrogryposis multiplex congenita, pulmonary hypoplasia; Arthrogryposis multiplex congenita, pulmonary hypoplasia, cryptorchidism, and unusual ophthalmological findings; Arthrogryposis multiplex congenita with pulmonary hypoplasia; FADS1; Fetal Akinesia Deformation Sequence 1; Fetal akinesia sequence
Parent terms: is a autosomal recessive disease; is a fetal akinesia deformation sequence syndrome
